Organism: Homo sapiens
Source: Human Phenotype Ontology gene annotations

Genes with this phenotype in their diseases (1):
- KIF22 (kinesin family member 22): spondyloepimetaphyseal dysplasia with multiple dislocations (OMIM:603546)

Phenotype: Slender distal phalanx of finger
Reduced diameter of the distal phalanx of finger.
Identifier: HP:0012296
Synonyms: Slender outermost bone of finger
Parent terms: is a Abnormal distal phalanx morphology of finger
